Organism: Homo sapiens
Source: Harmonizome dataset DGIdb Drug Targets 2026
Set type: drug
Association: protein-drug associations by data aggregation and curation
Measurement: association by data aggregation

Genes (12):
AOX1, XDH, UGT1A6, UGT1A5, UGT1A8, UGT1A3, UGT1A7, UGT1A10, UGT1A4, UGT1A9, UGT1A1, AR

Set: FEBUXOSTAT
Link: https://dgidb.org/results?searchType=drug&searchTerms=FEBUXOSTAT
